Set: SARS-CoV perturbation; 91 Up Genes from GEN3VA; Human Vero E6 cells; Accession: GSE30589 Platform: GPL570 Entry 2
Species: Homo sapiens
Database: Enrichr library COVID-19 Related Gene Sets 2021
Study: GSE30589
Set type: gene sets from coronavirus studies: infection signatures, host interactors and screen hits
Resource: https://maayanlab.cloud/covid19/

Genes (84):
AMOTL2, ATF3, BAMBI, BBC3, BCOR, BHLHE40, BMP2, BRD1, CCL2, CCNL1, CEBPB, CLCF1, CSRNP1, CXCL10, CXCL8, DDIT3, DUSP1, DUSP2, DUSP5, DUSP6, EGR1, ERRFI1, FAM161B, FLRT3, FOS,
FOXO6, GADD45A, GDF15, IER2, IER3, IER5, IFIT1, IL11, INHBA, IRF2BPL, ISG15, JUN, JUNB, KANSL1, KLF10, KLF5, KLF6, KLHL15, LIF, LRRC10B, MAFF, MAFG, MFHAS1, MSL2, NFIL3,
NFKBIA, NFKBIZ, PAN3, PFKFB3, PPP1R15B, PPP1R18, PPRC1, PRR12, RAB11FIP5, RNF151, RPL38, SERTAD2, SH2B3, SLC25A33, SMAD7, SPIN2A, SPRED3, SPRY2, TAF1D, TIPARP, TNFAIP3, TSC22D2, VMP1, ZBTB34, ZC3H12A,
ZFP36, ZIC2, ZNF263, ZNF267, ZNF367, ZNF513, ZNF574, ZNFX1, ZSWIM6
